NUDT5 (Homo sapiens): relations recorded in MSigDB transcription factor motif sets

NUDT5 has its expression controlled by ELK1; GABPB1.